Organism: Homo sapiens
Source: Gene Ontology annotations
Aspect: molecular function
Evidence codes: IDA direct assay; IEA electronic annotation; IMP mutant phenotype; NAS non-traceable author statement

Genes annotated directly (4):
- SLC4A4 (solute carrier family 4 member 4): enables, IMP PMID:29500354
- SLC16A7 (solute carrier family 16 member 7): enables, IDA PMID:32415067; IEA
- SLC46A2 (solute carrier family 46 member 2): enables, NAS PMID:10978518
- SLC46A1 (solute carrier family 46 member 1): enables, IDA PMID:17475902

Genes annotated directly: enables, IEA (11):
MFSD12, MFSD2A, MFSD2B, SLC16A1, SLC1A1, SLC1A2, SLC1A3, SLC1A4, SLC1A5, SLC1A6, SLC1A7

Further genes annotated to more specific terms (114):
SLC4A9, SLC22A1, SLC13A4, SLC5A12, SLC12A9, SLC34A3, SLC45A3, SLC36A3, SLC6A3, SLC5A1, SLC28A3, SLC18A2, SPNS1, SLC15A1, SLC6A2, SLC38A3, SLC25A3, SLC4A10, SLC39A4, SLC20A2, SLC17A3, SLC12A1, SLC36A1, SLC26A11, SLC6A7,
SLC10A1, SLC6A4, SLC12A7, SLC12A4, SLC5A3, SLC34A1, SLC10A6, SLC25A22, SLC12A8, SLC38A1, SLC39A14, SLC6A12, SLC39A5, SLC28A2, SLC12A3, SLC5A11, SLC2A10, SLC17A8, SLC6A20, SLC5A8, SLC2A9, A0AAG2SWV4, SLC4A5, SLC17A2, SLC10A3,
SLC45A1, SLC4A7, SLC6A5, SLC38A7, SLC28A1, SLC6A18, SLC38A4, SLC17A6, SLC6A17, SLC15A2, SLC17A4, SLC39A10, SLC13A1, SLC25A18, SLC6A19, SLC13A3, SLC5A6, SLC36A2, SLC5A7, SLC6A11, SLC13A2, SLC60A2, SLC5A2, SLC39A8, SLC12A6,
SLC32A1, SLC6A16, SLC12A2, A0ABB0MV19, SLC13A5, SLC10A2, SLC34A2, SLC18A1, SLC15A4, SLC6A6, SLC6A13, SLC17A1, CTNS, SLC4A8, SLC16A3, SLC15A3, SLC5A5, SLC17A7, SLC45A2, SLC20A1, SLC17A5, SLC38A2, SLC6A8, SLC29A1, SLC6A15,
SLC39A12, SLC5A10, SLC6A1, SLC6A9, SLC23A2, SLC11A2, SLC10A5, SLC39A6, SLC23A1, SLC2A13, SLC45A4, SLC6A14, SLC5A9, SLC12A5

GO term: symporter activity
Enables the active transport of a solute across a membrane by a mechanism whereby two or more species are transported together in the same direction in a tightly coupled process not directly linked to a form of energy other than chemiosmotic energy.
Identifier: GO:0015293
Parent terms: is a secondary active transmembrane transporter activity
Child terms with annotated genes: solute:monoatomic cation symporter activity (123)
